positive regulation of calcium ion transmembrane transporter activity (GO:1901021)
Homo sapiens, miEAA, GO Annotations indirect mature

microRNAs (4):
- hsa-miR-122-5p
- hsa-miR-877-3p
- hsa-miR-335-5p
- hsa-miR-647
